Transcription factor: SP8 (Sp8 transcription factor)
Species: Homo sapiens
Database: ChEA3 tissue library, pancreas
Content: genes co-expressed with the factor in samples of this tissue

Co-expressed genes (300):
TUBB2B SOX11 FREM2 PCDHB5 IGF2BP1 AMOT HIC2 ISX FBN3 LIN28B FOXA1 SALL1 APOE SOX21 VWCE NR6A1 TMEFF1 CDH2 AC104131.1 SOX4 IGDCC3 TRIM71 FIGNL2 CRISPLD1 PRTG
GPC2 ARHGAP42P2 COL26A1 CDH6 TRIM24 SALL4 ADGRL3 LAMA1 GATA4 SOX2 TYRO3 GFRA1 KLHL13 CBX2 LLGL1 OTX2 ACVR2B FZD7 DLL1 KDM5B COL4A6 APOA1 PLPPR3 MTTP GLDC
RCOR2 DIPK2A DPY19L3 PLEKHA8 HEPH ANGPT2 NMRK2 ZNF286A TET1 POU3F4 TSPAN6 PABPC4L PLCL1 LIN28A F2 FAM171A2 C5 RARB ADAMTS19 SBK1 KDM6A PCDH19 SLC7A3 NNAT ARID3A
FAM131B NPY5R FZD5 ARL5B IGDCC4 LRRN1 FLRT3 ZFP42 KEL PRKAB2 EMID1 VANGL2 CPN1 MSI1 COL4A5 TEAD2 SLITRK2 ARHGAP42 MARCKS ARID3B PLA2G12B TMSB15A FZD2 PCDHB2 LRRC4B
NPY1R TUBB3 CLDN19 RAD1P2 DSC2 LRIG3 RBM46 ZNF48 MEX3A SMTNL2 WFIKKN1 MAGED4B YPEL4 GAL3ST3 GUCA1A DPYSL5 MEX3B UNC93A LHFPL1 PGA5 FAT3 SERPINF2 DBN1 SERINC5 SPMIP5
NLGN4X NINL LDHB BRSK1 SPSB4 ADAMTS7 MDK HOXA1 NIPSNAP1 CECR2 GTF2IP4 CAVIN4 MEGF10 UGT3A1 SLC2A3 GATA6 MYCL PURG ZNF764 IPO5P1 TMEM178A MACROH2A2 GUCY1A2 CGA CRABP1
TGIF2 VRTN ACSS3 IGFBP2 PCDHGA11 ST8SIA2 NREP TF AGPAT4 GALM GREB1 EFS LRP2 CASK SOX3 RP5-961K14.1 AMHR2 NCAPD2P1 TLN2 DNMT3A GPR50 FGB SMO QPRT SHD
SERPINF1 DCAF12L2 SINHCAF CCDC8 PTPN5 FRZB SYTL5 ZMYM3 CRB2 ADGRA3 GPC3 CPXM1 N4BP2 NEFL MYL3 RAB11FIP4 GPRC5C PDE11A GLYATL1 TMEM47 ITM2A MYCN DBX1 PCDHGB4 SERPINH1
HNRNPA0 PMEL AKR1D1 WEE1 TLCD4 AUTS2 CADM3 CRACD ELAPOR2 BNIP3P9 CAMK2D PRSS35 VTN SSC4D PXDN TTC6 HS6ST2 RPS3AP42 SVOPL KCNH5 NPPB DCAF12L1 CNTNAP4 NUAK1 RCN2
NEUROD4 TRABD2B LYPD6B TMEM200C AFF2 SELENOP ZNF560 CCNJ TRPC4 LAPTM4B HES5 HABP2 CLIC6 MAF NEUROG3 PARD6G GALNT16 CLDN6 MFAP2 ZBTB39 WDR86 GRIP1 HNRNPLL SOX1 ZNF74
HYCC1 RP11-415I12.2 TMTC4 CTD-2342I9.1 LRP6 MSANTD3-TMEFF1 CADM4 POU3F2 E2F5 FRAS1 EXOC7 CGN HPX USP22 P3H1 COL25A1 LAMB1 PGAM1P9 STK26 LRAT RHOU LL22NC03-24A12.9 IGLON5 ADAMTS16 DCHS1
KALRN CRYM AGO1 GCNT1 TBX20 MARCKSL1 LRRTM1 ADH5 SHF DPP10 TP53INP1 EPHA6 GPR161 PTPRD CXXC4 GYG2 ZNF738 ROR2 APOA2 C2orf69P3 RIMS4 CCKBR RPRM PLSCR5 CCDC141
